Organism: Saccharomyces cerevisiae
Source: TFLink, small-scale evidence

Targets (4):
- ARO9 (aromatic-amino-acid:2-oxoglutarate transaminase): Identification by mass spectrometry [Yeastract]; PMID 23388641, 24170807
- ATO2 (putative ammonium permease ATO2): quantitative reverse transcription pcr [Yeastract]; PMID 30476185, 24170807
- PDR12 (ATP-binding cassette multidrug transporter PDR12): quantitative reverse transcription pcr,tag visualisation by enzyme assay [Yeastract]; PMID 12588995, 30476185, 24170807
- FLO11 (Flo11p): Identification by mass spectrometry [Yeastract]; PMID 23388641, 24170807

Transcription factor: WAR1 (War1p)
